Organism: Homo sapiens
Source: Human Phenotype Ontology gene annotations

Genes with this phenotype in their diseases (7):
- MTMR14 (myotubularin related protein 14): Autosomal dominant centronuclear myopathy (ORPHA:169189, frequent)
- RYR1 (ryanodine receptor 1): Autosomal dominant centronuclear myopathy (ORPHA:169189, frequent)
- BIN1 (bridging integrator 1): Autosomal dominant centronuclear myopathy (ORPHA:169189, frequent)
- GNE (glucosamine (UDP-N-acetyl)-2-epimerase/N-acetylmannosamine kinase): GNE myopathy (ORPHA:602, occasional)
- MYF6 (myogenic factor 6): Autosomal dominant centronuclear myopathy (ORPHA:169189, frequent)
- DNM2 (dynamin 2): Autosomal dominant centronuclear myopathy (ORPHA:169189, frequent)
- BSCL2 (BSCL2 lipid droplet biogenesis associated, seipin): Autosomal dominant spastic paraplegia type 17 (ORPHA:100998, frequent)

Further genes annotated to more specific terms (5):
HNRNPA1, HNRNPDL, KLHL9, LMNA, MYH7

Phenotype: Abnormality of the foot musculature
An anomaly of the musculature of foot.
Identifier: HP:0001436
Synonyms: Abnormal foot muscles
Parent terms: is a Abnormality of the musculature of the lower limbs
Child terms with annotated genes: Flexion limitation of toes (1); Amyotrophy of ankle musculature (3); Toe extensor amyotrophy (2)
